# GM2 gangliosidosis

Organism: Rattus norvegicus
Source: Alliance of Genome Resources disease annotations
Evidence codes: IEA electronic annotation

A gangliosidosis that is characterized by excessive accumulation of ganglioside GM2 and related glycolipids in the lysosomes.

Associated genes (1):
- Gm2a (ganglioside GM2 activator): implicated via orthology, IEA based on GM2A (Hsa)

Further genes annotated to more specific terms (2):
- Hexa (hexosaminidase subunit alpha)
- Hexb (hexosaminidase subunit beta)

Identifier: DOID:3321
Synonyms: G(M2) Gangliosidoses; GM2 gangliosidose; GM2 gangliosidoses; GM>2< gangliosidosis
Parent terms: is a gangliosidosis
Child terms with annotated genes: Tay-Sachs disease (2); Sandhoff disease (1)
